# isopentenyl phosphate kinase activity

Organism: Arabidopsis thaliana
Source: Gene Ontology annotations
Aspect: molecular function
Evidence codes: IBA biological aspect of ancestor; IDA direct assay; IEA electronic annotation

Catalysis of the reaction: isopentenyl phosphate(2-) + ATP(4-) = isopentenyl diphosphate(3-) + ADP(3-).

Genes annotated directly (1):
- AT1G26640 (Amino acid kinase family protein): enables, IDA PMID:24327557; IDA PMID:26216978; IEA; IBA

Identifier: GO:0102043
Parent terms: is a phosphotransferase activity, phosphate group as acceptor
